Set: 15695585-Table2
Species: Homo sapiens
Database: Enrichr library GeneSigDB
Study: PMID:15695585
Set type: gene signatures transcribed from tables of published papers
Resource: https://pubmed.ncbi.nlm.nih.gov/22110038/

Genes (32):
- BDKRB1 (bradykinin receptor B1)
- CAMK2B (calcium/calmodulin dependent protein kinase II beta)
- CDKN1C (cyclin dependent kinase inhibitor 1C)
- CITED2 (Cbp/p300 interacting transactivator with ED-rich tail 2)
- FBXO9 (F-box protein 9)
- FZD4 (frizzled class receptor 4)
- GAB1 (GRB2 associated binding protein 1)
- GABARAPL1 (GABA type A receptor associated protein like 1)
- GATA3 (GATA binding protein 3)
- HDAC3 (histone deacetylase 3)
- IFI47
- IGTP
- INPP5D (inositol polyphosphate-5-phosphatase D)
- IRF6 (interferon regulatory factor 6)
- JUNB (JunB proto-oncogene, AP-1 transcription factor subunit)
- KIT (KIT proto-oncogene, receptor tyrosine kinase)
- LGI4 (leucine rich repeat LGI family member 4)
- MPL (MPL proto-oncogene, thrombopoietin receptor)
- MT2A (metallothionein 2A)
- MYCN (MYCN proto-oncogene, bHLH transcription factor)
- NEDD4 (NEDD4 E3 ubiquitin protein ligase)
- NR1I4 (nuclear receptor subfamily 1 group I member 4)
- ORMDL3 (ORMDL sphingolipid biosynthesis regulator 3)
- RNF11 (ring finger protein 11)
- RNPS1 (RNA binding protein with serine rich domain 1)
- SERPINA3G
- SERPINB6A
- SOCS2 (suppressor of cytokine signaling 2)
- TGTP2
- TINAGL1 (tubulointerstitial nephritis antigen like 1)
- XBP1 (X-box binding protein 1)
- ZNF292 (zinc finger protein 292)
